Disease: hypomyelination-hypogonadotropic hypogonadism-hypodontia syndrome
Species: Homo sapiens
Database: GenCC gene-disease validity submissions
Identifier: MONDO:0019505

Genes (3):
- POLR3B (RNA polymerase III subunit B): supportive (autosomal recessive, Orphanet) PMID:22036172 PMID:22855961
- POLR3A (RNA polymerase III subunit A): supportive (autosomal recessive, Orphanet) PMID:21855841 PMID:22855961
- POLR1C (RNA polymerase I and III subunit C): supportive (autosomal recessive, Orphanet) PMID:26151409
